Compound: JNJ-10198409
Species: Homo sapiens
Database: DSigDB
Evidence: Therapeutic Target Database

Inhibitor (7):
ABL1, ABL2, FYN, LCK, PDGFRA, PDGFRB, SRC
